Organism: Danio rerio
Source: FishEnrichr library GO Biological Process 2018
Set type: genes annotated to a Gene Ontology biological process

Genes (18):
chrna1, chrna2a, chrna3, chrna4b, chrna5, chrna6, chrna7a, chrnb1, chrnb1l, chrnb2, chrnb3a, chrnb3b, chrnb4, chrnb5a, chrnb5b, chrnd, chrne, chrng

Gene set: response to nicotine (GO:0035094)
